Organism: Homo sapiens
Source: ChEA3, GTEx co-expression library
Content: the 300 genes whose expression follows the factor's most closely across GTEx samples

Co-expressed genes (300):
SMG8, BCDIN3D, MED18, HPS6, KBTBD4, UFSP1, TIGAR, GTF2H2C, CLP1, MAD2L1BP, ZNF557, PGBD4, SLC7A6OS, ZNF79, ZBTB6, RAMAC, QNG1, THAP1, SMCR8, FASTKD3, MRM2, MED31, LCMT2, LLPH, CHAMP1,
MED1, KTI12, COA7, TNPO3, METTL13, PARS2, GTF2E1, MGAT2, ZNF490, MAP10, TMEM185B, TIPRL, RBBP5, NME6, ZSWIM3, POMK, TIRAP, RIOK2, ZBTB3, TOR1A, POP4, PTRH2, ZNF619, MRPL44, MOCS3,
NIPA2, RPUSD2, BLOC1S4, ZNF281, DNAJC14, MFAP1, RMI1, TRIAP1, MTERF1, METTL2A, DDX28, FADD, ZNF669, TMEM186, YARS2, EXO5, C7orf25, PEX12, WDR12, ASB7, CTR9, NIF3L1, SMG1P6, C8orf76, DPH5,
TBCC, WASHC5, CDC123, ALG11, PPP1R8, TTI2, ABRAXAS2, ZNF155, USP10, EPRS1, CPSF2, GNL3L, FBXL18, PHAX, PRMT5, GATC, PIGBOS1, CSTF1, FBXO22, TYW2, GEMIN6, NHLRC1, METTL18, LSM12, UTP23,
ZSWIM1, PTCD2, UQCC4, ZNF805, TRMT10C, IGF2R, CDC40, TXNDC9, COMMD5, TTC9C, AZI2, C5orf22, DCLRE1A, BOLA2, VPS26C, SPTY2D1, EIF2AK4, C14orf119, NUP37, RNASEH1, TMEM60, KNOP1, NMNAT1, C6orf120, LINC01547,
BRF2, TOR1B, RPL7L1, TCEANC2, GCC1, CRNKL1, PRPF18, DBR1, CIAO1, TRMT6, VTA1, KLHL27, MED6, ZNF597, ZNF674, HGH1, SHQ1, MAIP1, GON7, SERPINE3, GNAT2, VMA12, KLLN, UTP3, LACTB,
DPH3, POLR1G, MED20, ZFP69B, HDDC3, TRMT61B, TIGD5, UTP25, ZSCAN20, NANP, LINC00449, OPN3, TMEM69, BECN1, RPAP3, LSM1, TMPPE, POP1, CCDC51, MSH3, TPI1P2, RNF6, SLC30A6, RPP40, DCPH1,
GTF2H2, PDF, LINC01960, SLC35E3, MYOSLID, ZNF225, PUS3, ELAC1, ZNF408, ZKSCAN5, ZNF45, TRMT10A, FCF1, DOLK, SRR, NAIF1, ZNF696, SLC9A7, ZNF526, PUDP, TIMM8A, KBTBD7, SDHAF3, LINC01465, CHCHD1,
TWNK, AP5S1, WDR3, PHF5A, DENND10, CNIH4, MDM2, TIMM22, ZNF287, VCPIP1, YTHDF3, ERCC8, NIFK, UBA3, PCDHGA11, GEMIN7, MRPS16, WDCP, FAAP24, MRPS18C, UTP14A, ACTR8, ZBTB24, PIGF, TARS1,
TMEM184C, METTL2B, NIP7, ALG10, ACTR2, ALKBH4, DCUN1D5, SLFN12, PDSS1, NRBF2, PSME3, TRIM34, SP2-AS1, MIR635, B3GALT6, ZNF485, APOOL, CENPBD2P, ASTE1, KCTD18, UGGT1, TFIP11, ZNF778, ZNF222, BRCC3,
CDC26, THTPA, ASCC3, GDPGP1, MTFMT, OPA3, DCAF13, TFB2M, NOP10, AGGF1, TEFM, GTPBP10, RNF20, RFT1, NOL7, C18orf21, ALKBH8, PRMT6, RRS1, PRKDC, GET4, ZMAT5, INTS12, EIF2S2, INIP,
NKAP, FERRY3, RPS2P32, STXBP5, FAM86C1P, CHTF8, ZNF813, TSR1, CSTF2T, NLN, CCDC71, ZSCAN21, DARS2, TNFSF4, PPP1R3D, DDX6, MARS2, SCO1, NAA60, CYREN, HOXC8, ZNF416, POLR2B, POLR3K, ZNF264

Transcription factor: CENPBD1 (CENPB DNA-binding domain containing 1, pseudogene)
